Organism: Sus scrofa
Source: Gene Ontology annotations
Aspect: biological process
Evidence codes: IBA biological aspect of ancestor; IEA electronic annotation

Genes annotated directly (1):
- A0A287AG14: involved in, IBA; IEA

Genes annotated directly: involved in, IEA (5):
- DEAF1 (DEAF1 transcription factor)
- HTR1A (5-hydroxytryptamine receptor 1A)
- HTR2C (5-hydroxytryptamine receptor 2C)
- MAPK8IP2 (mitogen-activated protein kinase 8 interacting protein 2)
- MDK (midkine)

GO term: behavioral fear response
An acute behavioral change resulting from a perceived external threat.
Identifier: GO:0001662
Synonyms: behavioural fear response
Parent terms: is a behavioral defense response; is a fear response
